Organism: Homo sapiens
Source: MSigDB 2026.2.Hs, KEGG legacy pathways

Members (41):
HLA-DMB, CD86, CD28, HLA-DQB1, FAS, KIR2DL3, KIR2DL1, KIR3DL1, HLA-DPB1, KLRD1, CD80, HLA-G, HLA-A, HLA-DQA1, IFNG, HLA-DOB, HLA-DMA, HLA-DOA, KIR2DL2, IL6, HLA-E, HLA-DQA2, HLA-DRB3, HLA-DRA, HLA-F,
TNF, FASLG, HLA-DRB1, GZMB, KIR2DL5A, HLA-C, IL2, PRF1, HLA-DPA1, HLA-DRB5, HLA-DRB4, IL1A, HLA-B, KLRC1, KIR3DL2, IL1B

Set: KEGG_GRAFT_VERSUS_HOST_DISEASE
Graft-versus-host disease. Graft-versus-host disease (GVHD) pathophysiology can be summerized in a three-step process. During step 1, the conditioning regimen (irradiation and/or chemotherapy) leads to damage, activation of host tissues and induction of inflammatory cytokines secretion. Increased expression of major histocompatibility complex (MHC) antigens and adhesion molecules leads to enhancement of the recognition of host MHC and/or minor histocompatibility antigens by mature donor T cells. Donor T-cell activation in step II is characterized by the predominance of Th1 cells and the secretion of IL-2 and IFN-gamma. These cytokines induce further T-cell expansion, induce cytotoxic T lymphocytes (CTL) and natural killer (NK) cells responses and prime additional mononuclear phagocytes to produce TNF-alpha and IL-1. Also, nitric oxide (NO) is produced by activated macrophages, and it may contribute to the tissue damage seen during step 3. Lipopolysaccharide (LPS), which leaks through the intestinal mucosa that was damaged during step 1, together with IFN-gamma, from step 2, further stimulate macrophages to secrete cytokines and NO. During step 3, the effector phase, activated CTL and NK cells mediate cytotoxicity against target host cells through Fas-Fas ligand interactions and perforin-granzyme B.
Exact source: hsa05332
